Organism: Homo sapiens
Source: LncTarD

Positively regulated targets (1):
- CTNNB1 (catenin beta 1): Hepatocellular carcinoma, ceRNA(miR-142-3p), cell proliferation(-);cell invasion(-);tumor growth(-); PMID 32983253

Regulator (lncRNA or gene): CR594175
